# arylformamidase activity (GO:0004061)

Organism: Mus musculus
Source: miEAA, GO Annotations indirect mature

microRNAs (4):
- mmu-miR-204-5p
- mmu-miR-211-5p
- mmu-miR-3084-3p
- mmu-miR-3473c
